Relations of Homo sapiens PML in curated interaction databases, through Pathway Commons (part 1 of 2)

PML interacts with AAK1 (BioGRID) [PMID 34795231]; ABCF3 (BioGRID) [PMID 34795231]; ABLIM1 (BioGRID) [PMID 34795231]; ACACA (BioGRID) [PMID 34795231]; ACOT8 (IntAct/BioGRID) [PMID 26186194, 28514442, 33961781]; ACTG1 (BioGRID) [PMID 34795231]; ACTN1 (BioGRID) [PMID 34795231]; ACTN4 (BioGRID) [PMID 22351778]; ADD3 (BioGRID) [PMID 34795231]; ADH1B (IntAct/BioGRID) [PMID 21988832]; AHCY (BioGRID) [PMID 34795231]; AHCYL1 (BioGRID) [PMID 34795231]; AHDC1 (BioGRID) [PMID 34795231]; AHNAK (BioGRID) [PMID 34795231]; AHNAK2 (BioGRID) [PMID 34795231]; AHSA1 (BioGRID) [PMID 34795231]; AIM2 (IntAct/BioGRID) [PMID 25665578]; AIMP2 (IntAct) [PMID 21285945]; AJUBA (BioGRID) [PMID 20133701]; AKT1 (BioGRID) [PMID 16417524]; ALDOA (BioGRID) [PMID 34795231]; ALOX15B (BioGRID) [PMID 32296183]; ALX1 (BioGRID) [PMID 32296183]; ANKRD2 (BioGRID/HPRD) [PMID 15136035]; ANLN (BioGRID) [PMID 34795231].
PML interacts with ANXA1 (BioGRID) [PMID 34795231]; ANXA2 (BioGRID) [PMID 34795231]; APEX1 (BioGRID) [PMID 28986522]; APP (BioGRID) [PMID 33849647]; ARFGAP1 (BioGRID) [PMID 34795231]; ARHGEF16 (IntAct/BioGRID) [PMID 28514442, 33961781]; ARID1A (BioGRID) [PMID 17363140]; ARID3A (BioGRID) [PMID 15017387]; ARID5A (BioGRID) [PMID 15941852]; ARIH2 (BioGRID) [PMID 22037423]; ARNT (BioGRID/HPRD) [PMID 12354770, 34795231]; ASCC3 (HPRD) [PMID 17000644]; ASF1A (BioGRID) [PMID 23222847]; ASXL2 (BioGRID) [PMID 23431171]; ATF2 (BioGRID/HPRD) [PMID 9671405]; ATF7IP (BioGRID) [PMID 23935871]; ATP5MF (BioGRID) [PMID 26496610]; ATP8B2 (BioGRID) [PMID 30532072]; ATR (BIND) [PMID 15195100]; ATRX (BioGRID) [PMID 23222847, 34780483]; ATXN1 (BioGRID) [PMID 24882209]; ATXN2 (HPRD) [PMID 17000644]; ATXN2L (HPRD) [PMID 17000644]; ATXN3 (BioGRID) [PMID 11572863, 33798946]; ATXN7 (BioGRID) [PMID 34795231].
PML interacts with AURKA (BIND/BioGRID/HPRD) [PMID 15749021]; AXIN1 (IntAct/BioGRID) [PMID 21057547]; AZGP1 (BioGRID) [PMID 34795231]; BAG1 (BioGRID) [PMID 9642262]; BANP (IntAct/BioGRID) [PMID 20075864, 22013068]; BBS4 (BioGRID) [PMID 32296183]; BCL2 (BioGRID/HPRD) [PMID 15231068]; BCL6 (BioGRID) [PMID 11175338]; BCOR (BioGRID) [PMID 34795231]; BHLHE40 (BioGRID) [PMID 34795231]; BIRC2 (BioGRID) [PMID 33961781]; BLM (BioGRID) [PMID 34795231]; BLMH (BioGRID) [PMID 34795231]; BMAL1 (BioGRID) [PMID 11439184]; BMP7 (BioGRID) [PMID 30663414]; BRCA1 (IntAct/BioGRID) [PMID 29656893]; BRCC3 (BioGRID) [PMID 34795231]; BRD1 (BioGRID) [PMID 31753913]; BRD4 (BioGRID) [PMID 32416067]; BRD8 (BioGRID) [PMID 31753913]; BUB3 (BioGRID) [PMID 31911655]; C1QTNF6 (IntAct/BioGRID) [PMID 26496610]; C1orf198 (BioGRID) [PMID 34795231]; C1orf35 (BioGRID) [PMID 34795231]; C3orf52 (BioGRID) [PMID 33961781].
PML interacts with CACUL1 (BioGRID) [PMID 27889610, 34795231]; CALD1 (BioGRID) [PMID 34795231]; CALM1 (BioGRID) [PMID 33961781, 35271311]; CALM2 (BioGRID) [PMID 33961781, 35271311]; CALM3 (BioGRID) [PMID 33961781, 35271311]; CALML3 (BioGRID) [PMID 33961781]; CAPRIN1 (BioGRID) [PMID 34795231]; CASP8 (BioGRID) [PMID 31153006]; CASP8AP2 (BioGRID) [PMID 21988832]; CBFB (BioGRID) [PMID 31253590]; CBX4 (BioGRID) [PMID 34795231]; CBX5 (BioGRID) [PMID 24821728]; CCDC102A (BioGRID) [PMID 34795231]; CCDC50 (BioGRID) [PMID 34795231]; CCND3 (BioGRID) [PMID 12482873]; CCNDBP1 (BioGRID) [PMID 32296183]; CCNF (BioGRID) [PMID 36114006]; CCNT1 (BioGRID/HPRD) [PMID 12727882, 28555140, 34795231]; CCT6A (BioGRID) [PMID 34795231]; CCT8 (BioGRID) [PMID 34795231]; CCZ1 (BioGRID) [PMID 34795231]; CCZ1B (BioGRID) [PMID 34795231]; CD2AP (BioGRID) [PMID 34795231]; CDC5L (BioGRID) [PMID 34795231]; CDH19 (BioGRID) [PMID 28514442].
PML interacts with CDK1 (IntAct/BioGRID) [PMID 21840486]; CDK2 (IntAct/BioGRID) [PMID 21840486]; CDK6 (IntAct/BioGRID) [PMID 21840486]; CDK7 (BioGRID) [PMID 34795231]; CDKN2A (IntAct/BioGRID) [PMID 12740913, 26578773]; CDSN (BioGRID) [PMID 34795231]; CDV3 (BioGRID) [PMID 34795231]; CEBPA (BioGRID) [PMID 23898169]; CELF1 (BioGRID) [PMID 34795231]; CEP170 (BioGRID) [PMID 34795231]; CEP83 (BioGRID) [PMID 30532072]; CEP97 (BioGRID) [PMID 34795231]; CFL1 (BioGRID) [PMID 35271311]; CHD4 (BioGRID) [PMID 18644863]; CHD8 (BioGRID) [PMID 34795231]; CHEK2 (BioGRID) [PMID 12402044]; CHFR (BIND/BioGRID/HPRD) [PMID 15467728]; CIITA (BioGRID) [PMID 28555140]; CLINT1 (BioGRID) [PMID 34795231]; CLK3 (HPRD) [PMID 17000644]; CLOCK (BioGRID) [PMID 11439184]; CMTR1 (BioGRID) [PMID 34795231]; CNPY3 (BioGRID) [PMID 36966971]; COG1 (BioGRID) [PMID 34795231]; COLGALT1 (IntAct/BioGRID) [PMID 26496610].
PML interacts with COP1 (BioGRID) [PMID 37689310]; CORO7 (BioGRID) [PMID 34795231]; CREBBP (BioGRID/HPRD) [PMID 10077561, 10610177, 12622724, 17239008, 17475621, 18443043 and 2 more]; CSDE1 (BioGRID) [PMID 34795231]; CSNK1D (BioGRID) [PMID 18246126]; CSNK2A1 (IntAct/BioGRID/HPRD) [PMID 16873060, 19217413, 20625391, 22406621]; CSNK2A3 (BioGRID) [PMID 14522971, 20625391]; CSNK2B (BioGRID) [PMID 20719947]; CSTA (BioGRID) [PMID 34795231]; CTNNB1 (BioGRID) [PMID 12384561, 22155184, 34625711]; CTTN (BioGRID) [PMID 34795231]; CTTNBP2NL (BioGRID) [PMID 34795231]; CUL1 (BioGRID) [PMID 18809579]; CUL3 (IntAct/BioGRID) [PMID 21840486, 35563538]; CWF19L2 (BioGRID) [PMID 34795231]; DAXX (IntAct/BioGRID/HPRD) [PMID 10525530, 10545115, 10669754, 10684855, 11244500, 12150977 and 16 more]; DBN1 (BioGRID) [PMID 34795231]; DCP1A (BioGRID) [PMID 34795231]; DCPS (BioGRID) [PMID 29478914]; DCTN2 (BioGRID) [PMID 34795231]; DDB2 (HPRD) [PMID 17000644]; DDX3X (BioGRID) [PMID 34795231]; DDX42 (BioGRID) [PMID 34795231]; DDX50 (BioGRID) [PMID 34795231]; DHX15 (BioGRID) [PMID 34795231].
PML interacts with DHX38 (BioGRID) [PMID 34795231]; DIS3 (BioGRID) [PMID 34795231]; DNAJB1 (BioGRID) [PMID 33957083]; DNAJC11 (BioGRID) [PMID 31536960]; DNAJC17 (BioGRID) [PMID 34795231]; DNM2 (IntAct/BioGRID) [PMID 26496610]; DNTTIP2 (BioGRID) [PMID 34795231]; DPH7 (IntAct/BioGRID) [PMID 26496610]; DSG4 (BioGRID) [PMID 30532072]; DSN1 (IntAct/BioGRID) [PMID 26496610]; E2F1 (BioGRID) [PMID 24608861]; E2F3 (BioGRID) [PMID 21205865]; E2F4 (IntAct/BioGRID) [PMID 22002537]; ECT2 (BioGRID) [PMID 22990118]; EDC3 (BioGRID) [PMID 34795231]; EEF1D (BioGRID) [PMID 34795231]; EGFR (BioGRID) [PMID 23563092]; EGLN3 (BioGRID) [PMID 26972000]; EHMT2 (BioGRID) [PMID 23768491]; EIF3C (BioGRID) [PMID 34795231]; EIF3E (IntAct) [PMID 10504338]; EIF3F (BioGRID) [PMID 34795231]; EIF3G (BioGRID) [PMID 34795231]; EIF3K (BioGRID) [PMID 24036361]; EIF4B (BioGRID) [PMID 34795231].
PML interacts with EIF4E (IntAct/BioGRID/HPRD) [PMID 11500381, 11575918, 12167712, 12438698, 19262567]; EIF4G1 (BioGRID) [PMID 34795231]; EIF4G2 (BioGRID) [PMID 34795231]; EIF5 (BioGRID) [PMID 34795231]; ELF2 (BioGRID) [PMID 34795231]; ELF4 (BioGRID/HPRD) [PMID 14976184]; EMD (BioGRID) [PMID 34795231]; EME1 (IntAct/BioGRID) [PMID 26496610]; EMSY (BioGRID) [PMID 34795231]; EP300 (BioGRID/HPRD) [PMID 11940591, 11980644, 17475621]; EP400 (BioGRID) [PMID 34795231]; EPB41L2 (BioGRID) [PMID 34795231]; EPB41L3 (BioGRID) [PMID 34795231]; EPS15 (BioGRID) [PMID 34795231]; EPS15L1 (BioGRID) [PMID 34795231]; ERC2 (BioGRID) [PMID 34795231]; ERCC3 (BioGRID) [PMID 34795231]; ERCC6 (BioGRID) [PMID 31722399]; ERCC6L (BioGRID) [PMID 34795231]; ESR2 (BioGRID) [PMID 29509190]; ESS2 (BioGRID) [PMID 34795231]; EXOSC9 (BioGRID) [PMID 34795231]; EYA3 (BioGRID) [PMID 34795231]; EZH2 (IntAct/BioGRID) [PMID 17560333, 27634302]; EZR (BioGRID) [PMID 34795231].
PML interacts with FABP5 (BioGRID) [PMID 30532072]; FAM50A (BioGRID) [PMID 34795231]; FAM98A (HPRD) [PMID 17000644]; FANCD2 (BioGRID) [PMID 31180492]; FAS (IntAct/BioGRID) [PMID 21803845]; FBXO3 (BioGRID) [PMID 18809579]; FBXW7 (BioGRID) [PMID 34046815]; FGFR1 (BioGRID) [PMID 22539306]; FHL3 (BioGRID) [PMID 26186194, 33961781]; FHOD1 (BioGRID) [PMID 34795231]; FIP1L1 (IntAct/BioGRID) [PMID 26496610]; FLNA (BioGRID) [PMID 34795231]; FLNC (BioGRID) [PMID 34795231]; FN1 (BioGRID) [PMID 21988832]; FNBP1L (BioGRID) [PMID 34795231]; FOS (BioGRID/HPRD) [PMID 9671405]; FOXK1 (BioGRID) [PMID 34795231]; FOXM1 (BioGRID) [PMID 34795231]; FOXO1 (BioGRID) [PMID 11353774, 16154098]; FUBP1 (BioGRID) [PMID 34795231]; FXR1 (IntAct/BioGRID) [PMID 21653829, 34795231]; GADD45A (BioGRID) [PMID 10872826]; GADD45G (BioGRID) [PMID 10872826]; GATA1 (BioGRID) [PMID 24255919]; GATA2 (BioGRID/HPRD) [PMID 10938104].
PML interacts with GATAD2A (BioGRID) [PMID 34795231]; GATAD2B (BioGRID) [PMID 34795231]; GINS2 (IntAct) [PMID 23589040]; GLIS2 (BioGRID) [PMID 24500717]; GLO1 (BioGRID) [PMID 34795231]; GMEB2 (BioGRID) [PMID 34795231]; GOLGA6A (IntAct/BioGRID) [PMID 26496610]; GOPC (IntAct/BioGRID) [PMID 28514442, 33961781]; GPKOW (BioGRID) [PMID 34795231]; GPN1 (BioGRID) [PMID 34795231]; GRN (IntAct) [PMID 26370502]; GTF2B (BioGRID) [PMID 34795231]; GTF2E1 (BioGRID) [PMID 34795231]; GTF2E2 (BioGRID) [PMID 34795231]; GTF2F2 (BioGRID) [PMID 34795231]; GTF2I (BioGRID) [PMID 30532072, 34795231]; GTF3C4 (BioGRID) [PMID 34795231]; GTSE1 (BioGRID) [PMID 34795231]; H1-0 (BioGRID) [PMID 30532072]; H2AC1 (BioGRID) [PMID 30532072]; H2AC21 (BioGRID) [PMID 30532072]; H2AC6 (BioGRID) [PMID 30532072]; H2AX (BioGRID) [PMID 21704408, 31009828]; H2AZ2 (BioGRID) [PMID 30532072]; H2BC10 (BioGRID) [PMID 30532072].
PML interacts with H2BC4 (BioGRID) [PMID 30532072]; H2BC6 (BioGRID) [PMID 30532072]; H2BC7 (BioGRID) [PMID 30532072]; H2BC8 (BioGRID) [PMID 30532072]; H3-3A (BioGRID) [PMID 23222847]; H3-3B (BioGRID) [PMID 23222847]; H3-4 (BioGRID) [PMID 30532072]; H3C13 (BioGRID) [PMID 34795231]; H3C14 (BioGRID) [PMID 34795231]; H3C15 (BioGRID) [PMID 34795231]; H4C1 (BioGRID) [PMID 17239008]; H4C11 (BioGRID) [PMID 17239008]; H4C12 (BioGRID) [PMID 17239008]; H4C13 (BioGRID) [PMID 17239008]; H4C14 (BioGRID) [PMID 17239008]; H4C15 (BioGRID) [PMID 17239008]; H4C16 (BioGRID) [PMID 17239008]; H4C2 (BioGRID) [PMID 17239008]; H4C3 (BioGRID) [PMID 17239008]; H4C4 (BioGRID) [PMID 17239008]; H4C5 (BioGRID) [PMID 17239008]; H4C6 (BioGRID) [PMID 17239008]; H4C8 (BioGRID) [PMID 17239008]; H4C9 (BioGRID) [PMID 17239008]; HACE1 (BioGRID) [PMID 19350571].
PML interacts with HADHB (BioGRID) [PMID 31536960]; HBS1L (BioGRID) [PMID 34795231]; HCFC1 (BioGRID) [PMID 34795231]; HDAC1 (BioGRID/HPRD) [PMID 11259576, 11430826, 18644863, 23563092, 23898169, 25812002]; HDAC11 (IntAct/BioGRID) [PMID 23752268]; HDAC2 (BioGRID/HPRD) [PMID 11259576, 18073335, 18644863, 21383775, 25812002]; HDAC3 (BioGRID/HPRD) [PMID 11259576, 12943985, 16432238]; HDAC4 (BioGRID) [PMID 12943985]; HDAC6 (IntAct/BioGRID) [PMID 23752268]; HDAC7 (BioGRID) [PMID 18463162, 22155184]; HDLBP (BioGRID) [PMID 34795231]; HDX (BioGRID) [PMID 34795231]; HELLS (BioGRID) [PMID 34795231]; HHEX (BioGRID/HPRD) [PMID 10597310]; HIPK2 (BioGRID) [PMID 19015637, 20188669, 21145359, 21192925]; HIRA (BioGRID) [PMID 23222847, 34795231]; HMCES (BioGRID) [PMID 34795231]; HMGA1 (BioGRID) [PMID 10428834]; HMGXB4 (IntAct/BioGRID) [PMID 26496610]; HMMR (BioGRID) [PMID 34795231]; HNF4A (IntAct/BioGRID) [PMID 35140242]; HNRNPA0 (BioGRID) [PMID 30532072]; HNRNPH3 (BioGRID) [PMID 34795231]; HNRNPK (BioGRID) [PMID 30532072, 34795231]; HNRNPM (BioGRID) [PMID 34795231].
PML interacts with HNRNPR (BioGRID) [PMID 34795231]; HNRNPU (BioGRID) [PMID 18212063, 34795231]; HOMER3 (IntAct/BioGRID) [PMID 26496610]; HOXA3 (BioGRID) [PMID 34795231]; HR (BioGRID) [PMID 20211142]; HSF1 (BioGRID) [PMID 34795231]; HSP90AB1 (BioGRID) [PMID 34795231]; HSPA1A (BioGRID) [PMID 34795231]; HSPA1B (BioGRID) [PMID 34795231]; HSPA5 (BioGRID) [PMID 34795231]; HSPA6 (BioGRID) [PMID 34795231]; HSPA7 (BioGRID) [PMID 34795231]; HSPA8 (BioGRID) [PMID 30532072, 34795231]; HSPA9 (BioGRID) [PMID 22022577]; HSPB1 (BioGRID) [PMID 30532072, 34795231]; HTT (BioGRID) [PMID 24882209]; HULC (BioGRID) [PMID 32572027]; ICE2 (BioGRID) [PMID 34795231]; IER3 (BioGRID) [PMID 15855159]; IFI16 (BioGRID) [PMID 25693804, 34795231]; IGBP1 (BioGRID) [PMID 34795231]; IGLL5 (BioGRID) [PMID 34795231]; IK (BioGRID) [PMID 34795231]; IKBKE (BioGRID) [PMID 20188669]; ILF3 (BioGRID) [PMID 34795231].
PML interacts with ILKAP (BioGRID) [PMID 34795231]; INTS7 (IntAct/BioGRID) [PMID 26496610]; IRF2BP2 (BioGRID) [PMID 34795231]; IRF7 (BioGRID) [PMID 35792897]; IRX4 (BioGRID) [PMID 11382777]; ITGB1 (BioGRID) [PMID 34795231]; ITGB1BP2 (BioGRID) [PMID 15604093, 25036637]; JAK1 (BioGRID) [PMID 20409569]; JMJD1C (BioGRID) [PMID 34795231]; JPT1 (BioGRID) [PMID 34795231]; JUN (BioGRID/HPRD) [PMID 9671405, 10620019, 15626733, 16916642]; KANSL3 (BioGRID) [PMID 34795231]; KAT2B (BioGRID) [PMID 9445475, 14581481, 17475621]; KAT5 (BioGRID) [PMID 19150978]; KAT6A (BioGRID) [PMID 23431171]; KDM3A (BioGRID) [PMID 34795231]; KDM3B (BioGRID) [PMID 34795231]; KDM5A (BioGRID) [PMID 11358960]; KHDRBS1 (BioGRID) [PMID 30532072]; KIF14 (BioGRID) [PMID 31586073]; KIF18A (BioGRID) [PMID 34795231]; KIF20A (BioGRID) [PMID 31586073]; KIF5B (BioGRID) [PMID 34795231]; KLF10 (BioGRID) [PMID 34795231]; KLF5 (BioGRID) [PMID 16102021, 16224062, 18466769, 21383775].
PML interacts with KLHL20 (IntAct/BioGRID) [PMID 20389280, 21840486, 24487962, 25619834]; KLHL40 (IntAct/BioGRID) [PMID 28514442, 33961781]; KMT2A (BioGRID) [PMID 20123968]; KNL1 (IntAct/BioGRID) [PMID 26496610]; KPNA4 (BioGRID) [PMID 28075463]; KRAS (IntAct/BioGRID) [PMID 26496610]; KRT18 (BioGRID) [PMID 34795231]; L3MBTL3 (BioGRID) [PMID 34795231]; LARP1 (BioGRID) [PMID 34795231]; LARP4 (BioGRID) [PMID 34795231]; LASP1 (BioGRID) [PMID 34795231]; LBX1 (HPRD) [PMID 17000644]; LDHB (BioGRID) [PMID 35271311]; LGALS7 (BioGRID) [PMID 34795231]; LGALS7B (BioGRID) [PMID 34795231]; LIG3 (BioGRID) [PMID 34795231]; LIMA1 (BioGRID) [PMID 34795231]; LIMD1 (BioGRID) [PMID 20133701]; LIN54 (BioGRID) [PMID 34795231]; LMNA (BioGRID) [PMID 22412018, 30419336, 34795231]; LMNB1 (BioGRID) [PMID 34079125]; LPP (BioGRID) [PMID 34795231]; LRIF1 (BioGRID) [PMID 17455211]; LRPAP1 (HPRD) [PMID 17000644]; LRRC15 (BioGRID) [PMID 30532072].
PML interacts with LRRK2 (IntAct) [PMID 23075850]; LSM14B (BioGRID) [PMID 34795231]; LUZP1 (BioGRID) [PMID 34795231]; LYZ (BioGRID) [PMID 34795231]; LZIC (BioGRID) [PMID 34795231]; MACROH2A2 (BioGRID) [PMID 30532072]; MAD1L1 (BioGRID) [PMID 30948704]; MAF (BioGRID) [PMID 19553542]; MAGEA2 (BioGRID) [PMID 22117195]; MAGEA2B (BioGRID) [PMID 22117195]; MAGED1 (BioGRID) [PMID 34795231]; MAGED2 (BioGRID) [PMID 34795231]; MAMLD1 (BioGRID) [PMID 34795231]; MAP1A (BioGRID) [PMID 34795231]; MAP1B (BioGRID) [PMID 34795231]; MAP1LC3A (BioGRID) [PMID 32802177]; MAP1LC3B (BioGRID) [PMID 25419843]; MAP2K4 (BioGRID) [PMID 10620019]; MAP4 (BioGRID) [PMID 34795231]; MAPK1 (BioGRID) [PMID 12048211, 19861416, 22033920]; MAPK11 (BioGRID) [PMID 15273249]; MAPK14 (HPRD) [PMID 15273249]; MAPK3 (BioGRID) [PMID 19861416]; MAPK6 (BioGRID) [PMID 21900206]; MAPK7 (IntAct/BioGRID) [PMID 20832753, 22869143].
PML interacts with MASTL (BioGRID) [PMID 34795231]; MAVS (BioGRID) [PMID 34795231]; MBD1 (HPRD) [PMID 16432238]; MBD3 (BioGRID) [PMID 24821728]; MCAM (BioGRID) [PMID 34795231]; MCAT (HPRD) [PMID 17000644]; MCM10 (BioGRID) [PMID 34795231]; MCRS1 (BioGRID) [PMID 32296183]; MDC1 (IntAct/BioGRID) [PMID 29656893]; MDM2 (BIND/IntAct/BioGRID/HPRD) [PMID 12759344, 12915590, 14507915, 15195100, 19150978, 20972456 and 3 more]; MECR (BioGRID) [PMID 9795230]; MED1 (BioGRID) [PMID 10760302, 17641689, 21478865, 34795231]; MED15 (BioGRID) [PMID 34795231]; MED23 (BioGRID) [PMID 34795231]; MED25 (BioGRID) [PMID 17641689]; MED26 (BioGRID) [PMID 34795231]; MED6 (BioGRID) [PMID 15808511]; MED7 (IntAct/BioGRID) [PMID 20211142]; MED8 (BioGRID) [PMID 34795231]; MEF2D (BioGRID) [PMID 34795231]; MEIS1 (HPRD) [PMID 17000644]; MIF (BioGRID) [PMID 35271311]; MITF (BioGRID) [PMID 34795231]; MMS19 (BioGRID) [PMID 11279242]; MORC3 (BioGRID) [PMID 20501696].
PML interacts with MPO (BioGRID) [PMID 34795231]; MRTO4 (BioGRID) [PMID 18212063]; MTA2 (BioGRID) [PMID 24821728]; MTDH (BioGRID) [PMID 34795231]; MTOR (BioGRID) [PMID 16915281]; MTRR (BioGRID) [PMID 34795231]; MXD1 (HPRD) [PMID 11430826]; MYB (IntAct/BioGRID/HPRD) [PMID 15194430, 20802522]; MYC (BIND/IntAct/BioGRID/HPRD) [PMID 15735755, 17146439, 21150319, 30415952, 32592588, 36424410]; MYH14 (BioGRID) [PMID 34795231]; MYH9 (BioGRID) [PMID 34795231]; MYO6 (BioGRID) [PMID 34795231]; NAA40 (BioGRID) [PMID 33916271]; NAA80 (BioGRID) [PMID 34795231]; NAB1 (BioGRID) [PMID 34795231]; NACC1 (BioGRID) [PMID 25891951]; NANP (IntAct/BioGRID) [PMID 26496610]; NAP1L1 (BioGRID) [PMID 34795231]; NBN (BioGRID) [PMID 34795231]; NCOA1 (BioGRID) [PMID 9121466, 9192892, 10082574, 10454579, 10760302, 17363140 and 3 more]; NCOA2 (BioGRID) [PMID 9192892, 9430642, 12503607, 12612084, 23542129, 34795231]; NCOA3 (BioGRID) [PMID 9192892, 9346901, 15604093, 16456540, 17475621, 19144644 and 1 more]; NCOA6 (BioGRID) [PMID 10567404, 10823961, 10866662, 11158331]; NCOR1 (BioGRID/HPRD) [PMID 7566114, 9121466, 9486655, 9531570, 10336495, 10882117 and 8 more]; NCOR2 (BioGRID/HPRD) [PMID 9256429, 9380707, 9415406, 10082574, 11430826, 11585900 and 6 more].